Organism: Homo sapiens
Source: Enrichr library ENCODE TF ChIP-seq 2015 (part 1 of 2)
Set type: target genes near binding peaks of a transcription factor in ChIP experiments
Resource: http://genome.ucsc.edu/ENCODE/downloads.html

Genes (3501):
AACS, AAGAB, AAMP, AANAT, AARS1, AARS2, AARSD1, AASDH, ABCA11P, ABCA2, ABCA5, ABCB10, ABCB6, ABCD1, ABCD3, ABCD4, ABCF3, ABHD1, ABHD10, ABHD11, ABHD17A, ABHD18, ABHD2, ABHD4, ABHD5,
ABLIM3, ABO, ABR, ABRAXAS1, ABT1, ABTB1, ACAD10, ACAD9, ACADM, ACADS, ACADSB, ACADVL, ACBD6, ACCS, ACER3, ACLY, ACOX1, ACP2, ACSF3, ACSL3, ACTG1, ACTL6B, ACTN1, ACTR10, ACTR3,
ACTR3C, ACTR5, ACTR6, ACY3, ADAR, ADCK5, ADD2, ADGRF3, ADGRV1, ADIPOR1, ADIPOR2, ADNP2, ADPRM, ADPRS, ADSL, ADTRP, AEN, AFF1, AFF4, AFG1L, AGBL2, AGFG1, AGGF1, AGK, AGL,
AGO1, AGPAT3, AGPAT5, AIDA, AIF1L, AIFM1, AIG1, AIMP2, AIP, AK1, AK3, AKAP17A, AKAP8L, AKAP9, AKIP1, ALAS1, ALCAM, ALDH18A1, ALDH1L2, ALDH4A1, ALDOA, ALG1, ALG14, ALG2, ALG5,
ALG9, ALKBH1, ALKBH3, ALKBH4, ALKBH8, AMACR, AMER1, AMIGO1, AMN1, AMZ2, ANAPC1, ANAPC15, ANGEL1, ANGPT2, ANK2, ANKEF1, ANKMY2, ANKRD13C-DT, ANKRD17, ANKRD2, ANKRD20A11P, ANKRD27, ANKRD31, ANKRD33, ANKRD34A,
ANKRD36B, ANKRD46, ANKRD49, ANKRD63, ANO9, ANP32A, ANTKMT, ANXA2, ANXA2P2, ANXA3, ANXA4, ANXA6, AOPEP, AP1G1, AP1M1, AP2A2, AP2B1, AP2M1, AP3B1, AP3M1, AP3S1, AP5S1, APBB3, APC, APEH,
APEX1, API5, APLNR, APLP1, APOBEC3H, APOC1P1, APOLD1, APOOL, AQP10, AQP8, AQR, ARF4, ARF6, ARFGAP1, ARFIP2, ARFRP1, ARG2, ARGLU1, ARHGAP4, ARHGAP42, ARHGAP45, ARHGEF15, ARHGEF18, ARHGEF26-AS1, ARHGEF39,
ARID5A, ARID5B, ARL13B, ARL3, ARL6, ARL6IP1, ARL8B, ARMC1, ARMC10, ARMC2, ARMH3, ARPC1A, ARPC5, ARRDC2, ARSK, ARVCF, ASAP1, ASAP3, ASB16-AS1, ASF1A, ASIC1, ASNSD1, ASPSCR1, ASRGL1, ASTE1,
ATAD2B, ATF1, ATF2, ATF6B, ATF7, ATG12, ATG13, ATG4B, ATG4C, ATG5, ATG7, ATIC, ATL3, ATN1, ATOSB, ATP10D, ATP1A3, ATP2A3, ATP2C1, ATP5F1D, ATP5MC1, ATP5ME, ATP5MF, ATP5MF-PTCD1, ATP5MG,
ATP5MJ, ATP5MK, ATP5PD, ATP5PO, ATP6AP1, ATP6V0E1, ATP6V1E1, ATP6V1H, ATP7A, ATP8A1, ATPAF2, ATRX, ATXN2, ATXN7L1, ATXN7L3B, AURKAIP1, AURKC, AVL9, AXIN1, AXIN2, AZI2, B2M, B3GALNT2, B3GALT4, B3GNT2,
B4GALT7, BABAM1, BACH2, BAGE, BAGE2, BAGE3, BAGE4, BAGE5, BBLN, BBS1, BBS10, BBS4, BBS5, BBS9, BCAP31, BCAR3, BCAS2, BCAS4, BCAT2, BCCIP, BCDIN3D, BCKDHB, BCKDK, BCL2L1, BCL2L2,
BCL2L2-PABPN1, BCL7A, BCRP2, BDH2, BDNF-AS, BECN1, BET1, BEX2, BEX4, BICD1, BICDL1, BIRC3, BIRC5, BIVM, BLOC1S3, BLOC1S4, BLOC1S5, BLOC1S5-TXNDC5, BLVRA, BMERB1, BMI1, BMP10, BMP4, BMP8A, BMPR1A,
BMS1P4, BNIP2, BOK-AS1, BORCS8, BORCS8-MEF2B, BPI, BRAP, BRAT1, BRCA1, BRD3OS, BRD9, BRF2, BRICD5, BRMS1, BRWD1, BSDC1, BST2, BTBD1, BTBD10, BTBD18, BTBD7, BTD, BTF3, BUB3, BUD13,
BUD23, BUD31, BYSL, C10orf53, C10orf88, C11orf58, C12orf60, C16orf86, C17orf58, C17orf75, C18ORF21, C18orf32, C19orf47, C19orf53, C1D, C1GALT1C1, C1orf116, C1orf159, C1orf216, C1orf220, C1orf52, C1QBP, C1QL1, C1QL4, C1QTNF2,
C1RL, C1RL-AS1, C21orf91, C22orf23, C2CD3, C2orf42, C2orf68, C3AR1, C3orf38, C5orf34, C5orf63, C6orf120, C6orf52, C8orf76, C8orf82, C9orf40, C9orf78, C9orf85, CA14, CA9, CACUL1, CALCOCO2, CALCRL, CALM1, CALML4,
CALR, CALU, CAMK4, CAMKMT, CAMLG, CAMP, CAPG, CAPN1, CAPZA1, CARD9, CARMIL3, CARS2, CASC3, CASK, CASP8, CASTOR3P, CATIP, CAV1, CBY1, CC2D1A, CCAR1, CCAR2, CCDC102B, CCDC12, CCDC121,
CCDC13, CCDC142, CCDC15, CCDC159, CCDC163, CCDC167, CCDC169, CCDC169-SOHLH2, CCDC175, CCDC178, CCDC22, CCDC25, CCDC32, CCDC40, CCDC47, CCDC50, CCDC51, CCDC57, CCDC59, CCDC61, CCDC66, CCDC68, CCDC77, CCDC8, CCDC82,
CCDC86, CCDC9B, CCL2, CCNA2, CCNB1, CCND3, CCNDBP1, CCNI, CCNJ, CCR4, CCS, CCSER2, CCT3, CCT6A2P, CCT7, CCZ1B, CD207, CD33, CD37, CD40, CD46, CD58, CD99P1, CDAN1, CDC23,
CDC25C, CDC27, CDC37, CDC42, CDC42EP3, CDC50A, CDCA2, CDCA5, CDCA7, CDHR2, CDK1, CDK11A, CDK11B, CDK15, CDK16, CDK2, CDK2AP1, CDK5RAP3, CDKL3, CDKN1C, CDKN2C, CDKN3, CDPF1, CDR2, CEBPZ,
CELA2A, CELA2B, CELF1, CELSR3, CEMIP2, CEND1, CENPE, CENPF, CENPH, CENPM, CENPP, CENPV, CEP126, CEP135, CEP170, CEP19, CEP43, CEP78, CERS5, CES3, CETN1, CETN3, CFAP119, CFAP144, CFAP184,
CFAP263, CFAP298, CFAP418, CFAP52, CFAP61, CFAP68, CFAP74, CFAP92, CFH, CFL1P1, CFP, CGB1, CGB2, CGGBP1, CGRRF1, CHAC1, CHAC2, CHAF1B, CHCHD1, CHD2, CHD4, CHD8, CHIC2, CHID1, CHLSN,
CHMP1A, CHMP5, CHMP6, CHRNA2, CHTOP, CHURC1, CHURC1-FNTB, CIAO1, CIAO2A, CIAPIN1, CIITA, CILK1, CIMIP6, CIP2A, CIRSR, CIZ1, CKAP2, CKB, CLASP2, CLCF1, CLCN2, CLCN7, CLEC11A, CLEC16A, CLEC2B,
CLIC2, CLIC4, CLINT1, CLNS1A, CLPP, CLPX, CLU, CLUHP3, CLUL1, CMPK1, CMSS1, CMTM3, CNBP, CNEP1R1, CNIH4, CNN2, CNOT11, CNP, CNPPD1, CNPY4, CNTD1, COA7, COA8, COCH, COG2,
COL13A1, COL15A1, COL4A5, COMMD1, COMMD3, COMMD3-BMI1, COMMD4, COMMD8, COP1, COPB1, COPG1, COPS2, COPS3, COPS6, COPS7B, COQ10A, COQ10B, COQ5, COQ9, CORO1B, COTL1, COX10, COX16, COX17, COX4I1,
COX7C, COX8A, CPAP, CPEB2, CPLANE2, CPNE1, CPSF1, CPSF2, CPSF4, CPZ, CRACR2A, CRACR2B, CRBN, CREB3L1, CREB3L3, CREBBP, CREM, CRIP3, CRISPLD2, CRLF3, CROT, CRTC2, CRYZ, CSAG1, CSE1L,
CSF1R, CSGALNACT2, CSNK1A1, CSNK1G3, CSNK2A1, CSRNP2, CSRP2, CST3, CSTA, CSTF1, CSTF3, CSTPP1, CT45A6, CT62, CTBS, CTDNEP1, CTDSP1, CTHRC1, CTNNB1, CTNNBL1, CTSH, CTSL, CTSZ, CTU2, CUEDC2,
CUL1, CUL2, CUL3, CUL4A, CUTC, CWC15, CWC22, CWC25, CWC27, CWF19L1, CWF19L2, CXCL2, CXorf38, CYB561D1, CYB561D2, CYB5D2, CYBC1, CYLD, CYP17A1, CYP39A1, CYP46A1, CYP4V2, CYP51A1, CYRIB, CZIB,
D2HGDH, DAB1, DAPK3, DARS1, DBF4, DBF4B, DBI, DCAF10, DCAF12, DCAF4L2, DCAF5, DCAF7, DCDC1, DCP1A, DCTN1, DCTN2, DCTN6, DCUN1D5, DCXR, DDA1, DDHD2, DDIT3, DDX18, DDX19A, DDX20,
DDX39A, DDX47, DDX50, DDX51, DDX6, DDX60L, DECR1, DECR2, DEF6, DELE1, DENND10, DENND10P1, DENND1A, DENND6B, DEPDC1, DEPDC5, DEPTOR, DERL3, DET1, DEUP1, DFFB, DGCR6, DGKD, DGKI, DGUOK,
DHDDS, DHDH, DHFR, DHODH, DHRS7, DHRS7B, DHX36, DHX57, DHX8, DIMT1, DIP2B, DIPK2A, DISP1, DISP2, DIXDC1, DKC1, DLG3, DLG5, DLST, DLX2, DMAC2L, DMTF1, DNA2, DNAAF11, DNAAF3,
DNAAF9, DNAH12, DNAH3, DNAH6, DNAI1, DNAI7, DNAJA1, DNAJB5, DNAJB9, DNAJC1, DNAJC11, DNAJC14, DNAJC16, DNAJC19, DNAJC2, DNAJC24, DNAJC7, DNAJC9, DNALI1, DNASE2, DNM1L, DNM3, DNMBP, DNMT3A, DNMT3B,
DNPH1, DOCK8, DOK1, DOK4, DOLK, DOP1A, DOP1B, DPAGT1, DPH2, DPH6, DPPA2, DPY19L2P3, DPY30, DRAP1, DSCC1, DSCR4, DSTN, DSTYK, DTD2, DTWD1, DTWD2, DTYMK, DUS2, DUS4L, DUSP10,
DUSP12, DUSP14, DUSP18, DUSP23, DUSP3, DUSP4, DUSP5, DUSP9, DVL2, DYNC2H1, DYNC2I1, DYNC2I2, DYNLRB2, DYNLT2B, DYNLT3, DYSF, DZANK1, DZIP3, E2F4, E2F7, EARS2, EBPL, ECE2, ECHDC3, ECI2,
ECM1, EDARADD, EDC3, EDEM1, EDEM3, EDN1, EEF1A1, EEF1A2, EEF1AKMT2, EEF1B2, EEF2, EEFSEC, EFCAB7, EFHD2, EFNA1, EFNA4, EGFL7, EHHADH, EID2, EIF1AD, EIF2A, EIF2AK1, EIF2B1, EIF2B3, EIF2B4,
EIF2D, EIF2S1, EIF3E, EIF3G, EIF3I, EIF3J, EIF3L, EIF3M, EIF4G2, EIF5A, EIF5A2, EIF5B, EIPR1, ELMOD2, ELOA, ELOVL5, ELP2, ELP4, EMC10, EMC2, EMC3, EMC4, EME1, EME2, EMG1,
EMILIN2, EML4, EML5, ENDOD1, ENO1-AS1, ENO3, ENOX2, ENSA, ENTPD5, ENTPD8, ENTR1, ENTREP3, EOLA2, EP300, EP400, EPB41L2, EPB42, EPCIP-AS1, EPG5, EPHX1, EPN1, EPOR, ERBB2, ERBB3, ERCC3,
ERCC5, ERCC6, ERCC6L, ERGIC2, ERI1, ERICH1, ERICH6, ERN1, ERRFI1, ERVFRD-1, ESCO1, ESD, ESPL1, ESR2, ESS2, ETF1, ETFA, ETFRF1, ETHE1, ETV3, ETV5, EWSR1, EXD3, EXO1, EXOC1,
EXOC6B, EXOSC1, EXOSC2, EXOSC3, EXT2, EXTL2, EXTL3, EZR, F10, F2RL2, F5, F7, F8, FA2H, FAAP100, FABP5P3, FADD, FADS1, FAM111A, FAM120B, FAM161A, FAM171A2, FAM181B, FAM185A, FAM204A,
FAM218A, FAM227B, FAM241A, FAM241B, FAM50B, FAM66B, FAM76A, FAM78A, FAM89A, FANCC, FANCE, FANCG, FANCM, FARP2, FARSB, FASN, FASTKD2, FASTKD5, FAU, FBF1, FBXL12, FBXL15, FBXL16, FBXL2, FBXO21,
FBXO24, FBXO28, FBXO3, FBXO31, FBXO32, FBXO34, FBXO6, FBXW2, FBXW8, FBXW9, FCF1, FCGR2A, FCHO2, FCRLA, FCRLB, FDPS, FDX1, FECH, FEM1B, FEV, FGD2, FGF13, FGF5, FGGY, FH,
FHIT, FIBCD1, FIBP, FIP1L1, FITM2, FKBP1A, FKBP1A-SDCBP2, FKBP4, FKBPL, FKTN, FLCN, FLJ30679, FLJ32224, FLJ36000, FLJ42351, FLT3LG, FNBP1L, FNBP4, FNDC4, FNTB, FOSB, FOSL1, FOSL2, FOXJ1, FOXL2,
FOXRED1, FRA10AC1, FRG1, FRS2, FRYL, FSAF1, FSCN1, FSD1, FTCDNL1, FTH1, FTSJ1, FTSJ3, FTX, FUCA1, FUNDC1, FUT2BP, FXR2, FYRD1, G3BP1, G6PC3, G6PD, GABPB1, GABRE, GADD45A, GAL,
GALE, GALNS, GAN, GANAB, GAS2L1, GAS2L3, GAS5, GATAD1, GATD3, GBA1, GBF1, GBGT1, GCC1, GCFC2, GCNT2, GDF15, GDF2, GEMIN7, GEMIN8P4, GET4, GFOD1, GFOD3P, GGA1, GGA2, GGCT,
GGH, GGNBP1, GGT7, GHDC, GHITM, GID4, GIN1, GINM1, GINS1, GIT2, GJC3, GK5, GLA, GLIPR1, GLIPR1L2, GLIPR2, GLMP, GLO1, GLRX3, GLTP, GMFB, GMIP, GNAL, GNAO1, GNAO1-AS1,
GNB5, GNG12, GNG3, GNG5, GNG8, GNL2, GNPAT, GNPDA1, GNPTAB, GNPTG, GOLGA1, GOLGA2, GOLGA4, GOLGA5, GOLM2, GOPC, GORASP1, GORASP2, GOT2, GPALPP1, GPATCH11, GPATCH3, GPATCH4, GPATCH8, GPBP1L1,
GPC5, GPHRB, GPN3, GPR160, GPR162, GPR180, GPR3, GPR37L1, GPRASP3, GPRC5B, GPS1, GRAMD2B, GRIK4, GRINA, GRIPAP1, GRN, GRPEL1, GRPEL2, GRWD1, GSR, GSTK1, GSTM2, GSTZ1, GTF2A1, GTF2B,
GTF2F2, GTF2H1, GTF2H3, GTF2H5, GTF3A, GTF3C3, GTPBP8, GTSE1, GTSE1-DT, GTSF1, GUK1, GUSBP1, GUSBP11, GUSBP4, GYPE, GZMM, H1-3, H2AC12, H2AC4, H2AC6, H2AX, H2BC18, H3-3B, H3C7, H4C1,
H4C5, HACD3, HACL1, HADHA, HADHB, HAND2, HARBI1, HAUS3, HAUS4, HAUS5, HAUS7, HAUS8, HBBP1, HBD, HBQ1, HCFC2, HDAC3, HDGF, HEATR3, HEATR6, HECA, HECTD3, HELB, HELLS, HELZ,
HEPH, HERC3, HERPUD2, HEXA, HEXB, HGSNAT, HHIPL2, HIBADH, HIBCH, HIC1, HID1, HIF1A, HIF1AN, HIGD2B, HIKESHI, HIP1R, HK1, HM13, HMCES, HMGB3, HMGCL, HMGN3, HMGXB4, HMMR, HNRNPA1L2,
HNRNPA2B1, HNRNPA3, HNRNPH3, HNRNPUL1, HOOK2, HOXD8, HPS3, HROB, HS1BP3, HSBP1, HSCB, HSD17B10, HSD17B6, HSD17B7P2, HSDL1, HSDL2, HSF1, HSP90AB1, HSPA9, HTATSF1, HTR7, HTR7P1, HTT-AS, HYCC1, HYKK,
HYPK, IARS1, IBTK, ICAM1, ICE2, IDH3G, IER2, IER3, IFI27, IFI30, IFI35, IFITM3, IFRD1, IFRD2, IFT122, IFT140, IFT172, IFT38, IFT43, IFT46, IFT56, IFT57, IFT70A, IFT80, IFT88,
IFTAP, IGF1, IGSF3, IKZF5, IL10RA, IL11RA, IL18, IL1B, IMPACT, IMPDH2, INCA1, INO80B, INO80B-WBP1, INPP5A, INPP5K, INSYN2B, INTS10, INTS11, INTS15, INTS6L, INTS9, INTU, IP6K2, IPO11, IPO13,
IPO4, IPPK, IQCC, IQCE, IRAG1-AS1, IRAK1BP1, IRAK4, IRF1, IRF3, IRF9, IRGC, IRGQ, ISCU, ISL2, ISOC1, ITCH, ITGA2, ITGA6, ITGAM, ITGAX, ITGB1BP1, ITGB3BP, ITM2C, IZUMO2, JADE1,
JADE2, JADE3, JAG1, JAGN1, JAK2, JAM3, JMJD8, JMY, JPT1, JRKL, JUNB, JUND, JUP, KAT5, KAT7, KBTBD2, KBTBD3, KBTBD6, KBTBD7, KBTBD8, KCNE3, KCNJ11, KCNJ2-AS1, KCNJ9, KCNK1,
KCNK5, KCNN3, KCNQ1OT1, KCNS1, KCNT1, KCTD12, KCTD17, KCTD19, KCTD21, KCTD9, KDELR1, KDELR2, KDM1A, KDM1B, KDM3B, KDM4C, KDM4D, KDM5B, KDM5C, KDM6A, KHNYN, KIAA0319L, KIAA0586, KIAA1191, KIAA1586,
KICS2, KIF11, KIF14, KIF20B, KIF21A, KIF21B, KIF3A, KIF3B, KIF3C, KIF4A, KIF5A, KIF5B, KIF9, KIF9-AS1, KLF10, KLF13, KLHL17, KLHL18, KLHL2, KLHL32, KLHL42, KLHL8, KMT5B, KMT5C, KPNA1,
KPNA2, KPTN, KRABD3, KRABD5, KRIT1, KRR1, KRT10, KRT19, KRT8, KRTCAP2, KXD1, KYAT1, L2HGDH, L3MBTL2, LACTB2, LAMA5, LAMB1, LAMTOR3, LANCL1, LANCL2, LAPTM4A, LARP4, LARS1, LBH, LDAF1,
LDAH, LDLRAP1, LEKR1, LEMD2, LENG1, LETM2, LGALS12, LGALS3, LGMN, LGR4, LHFPL5, LIAS, LIMA1, LIN52, LIN7C, LIN9, LINC-PINT, LINC00028, LINC00200, LINC00221, LINC00240, LINC00265, LINC00466, LINC00467, LINC01194,
LIPH, LIPT1, LITAF, LIX1, LMAN1, LMAN2, LMAN2L, LMO4, LMOD1, LNX1, LOC100128338, LOC100128640, LOC100129046, LOC100129250, LOC100129361, LOC100129726, LOC100129845, LOC100129858, LOC100130298, LOC100130581, LOC100130987, LOC100131089, LOC100131496, LOC100131564, LOC100132273,
LOC100132774, LOC100133957, LOC100134229, LOC100134368, LOC100134713, LOC100190940, LOC100270746, LOC100272217, LOC100272228, LOC100287015, LOC100287482, LOC100287765, LOC100287944, LOC100288069, LOC100288198, LOC100288842, LOC100289019, LOC100289178, LOC100289361, LOC100292680, LOC100302640, LOC100499227, LOC100505633, LOC100505676, LOC100505687,
LOC100505783, LOC100506068, LOC100506178, LOC100506207, LOC100506688, LOC100506804, LOC100506844, LOC100506866, LOC100507003, LOC100507053, LOC100507246, LOC100507250, LOC100507300, LOC100507377, LOC100507401, LOC100507462, LOC100507466, LOC100507501, LOC100507557, LOC100507564, LOC100616668, LOC145216, LOC145783, LOC150776, LOC151174,
LOC151534, LOC152225, LOC219347, LOC219731, LOC283104, LOC283335, LOC283922, LOC284023, LOC284385, LOC284648, LOC284788, LOC285456, LOC285540, LOC285547, LOC285577, LOC285626, LOC285972, LOC338739, LOC340544, LOC375190, LOC387723, LOC387895, LOC388553, LOC389247, LOC389791,
LOC401052, LOC401588, LOC401980, LOC402160, LOC441601, LOC441666, LOC494558, LOC550643, LOC641298, LOC643339, LOC643387, LOC643650, LOC644714, LOC645166, LOC645431, LOC646626, LOC646851, LOC647323, LOC648691, LOC648809, LOC652276, LOC653653, LOC728024, LOC728558, LOC728730,
LOC728739, LOC729013, LOC729156, LOC729176, LOC729668, LOC729852, LOC730102, LOC731275, LOC731779, LOC92249, LONP2, LONRF1, LONRF3, LOXL4, LPIN1, LPIN2, LRATD1, LRATD2, LRGUK, LRIF1, LRIG2, LRP8, LRPAP1, LRR1, LRRC20,
LRRC23, LRRC27, LRRC37BP1, LRRC42, LRRC46, LRRC56, LRRC58, LRRC8A, LRRC8E, LRRCC1, LRSAM1, LRWD1, LSG1, LSM10, LSM4, LSM7, LTO1, LY96, LYAR, LYRM2, LYRM4, LYRM9, LYSMD2, LYSMD3, LYVE1,
LYZ, LZTFL1, MACC1, MACIR, MADD, MAGEA12, MAGEB2, MAGEC2, MAGEH1, MAGOH, MALSU1, MALT1, MAN1A1, MAN1B1, MAN2B1, MAN2C1, MANBAL, MANEAL, MANF, MANSC1, MAP1LC3B, MAP2K7, MAP3K1, MAP3K11, MAP3K14,
MAP3K15, MAP3K6, MAP3K8, MAP4K3, MAPK1IP1L, MAPK8IP1, MAPK8IP3, MAPKAP1, MAPT, MARCHF3, MARCHF6, MARCHF7, MARCKSL1, MARK2, MARK3, MARS1, MAST1, MAST4, MAT1A, MAT2B, MATCAP2, MAX, MB, MBD2, MBIP,
MBLAC2, MBOAT4, MBTPS1, MBTPS2, MC1R, MCAT, MCCC2, MCEE, MCF2L2, MCL1, MCM3, MCM5, MCM8, MCOLN3, MCPH1, MCRIP2, MCRS1, MCUB, MDH2, MDM4, MDN1, MDP1, MEAF6, MED1, MED12,
MED15, MED16, MED18, MED19, MED23, MED24, MED25, MED31, MED8, MED9, MEGF9, MEIS1, MELTF-AS1, METAP1D, METAP2, METTL16, METTL18, METTL21A, METTL22, METTL25, METTL27, METTL2A, METTL2B, METTL3, METTL4,
MFAP1, MFN2, MFSD1, MGC12916, MGC72080, MICAL3, MICOS10, MICOS10-NBL1, MID1IP1, MIEF2, MIEN1, MIIP, MIMS1, MINK1, MIOS, MIPEP, MIPOL1, MIR1181, MIR1204, MIR1207, MIR1208, MIR1249, MIR1281, MIR1307, MIR145

Gene list: RCOR1 K562 hg19
